GO term: GDP-Man:Man(3)GlcNAc(2)-PP-Dol alpha-1,2-mannosyltransferase activity
Species: Sus scrofa
Database: Gene Ontology annotations
Description: Catalysis of the reaction: an alpha-D-Man-(1->3)-[alpha-D-Man-(1->6)]-beta-D-Man-(1->4)-beta-D-GlcNAc-(1->4)-alpha-D-GlcNAc-diphospho-di-trans,poly-cis-dolichol + 2 GDP-alpha-D-mannose = an alpha-D-Man-(1->2)-alpha-D-Man-(1->2)-alpha-D-Man-(1->3)-[alpha-D-Man-(1->6)]-beta-D-Man-(1->4)-beta-D-GlcNAc-(1->4)-alpha-D-GlcNAc-diphospho-di-trans,poly-cis-dolichol + 2 GDP + 2 H+.
Identifier: GO:0004377
Parent terms: is a alpha-1,2-mannosyltransferase activity; is a GlcNAc(2)-PP-Dol mannosyltransferase activity
Aspect: molecular function
Evidence codes: IBA biological aspect of ancestor; IEA electronic annotation

Genes annotated directly (1):
- ALG11 (ALG11 alpha-1,2-mannosyltransferase): enables, IEA; IBA
